Congenital Lipoid Adrenal Hyperplasia (CLAH) or Lipoid CAH
Homo sapiens, SMPDB, Enrichment Map gene sets

Identifier: SMP0000371

Genes (11):
- CYP11A1 (cytochrome P450 family 11 subfamily A member 1)
- AKR1D1 (aldo-keto reductase family 1 member D1)
- HSD11B1 (hydroxysteroid 11-beta dehydrogenase 1)
- CYP11B1 (cytochrome P450 family 11 subfamily B member 1)
- HSD3B1 (hydroxy-delta-5-steroid dehydrogenase, 3 beta- and steroid delta-isomerase 1)
- CYP11B2 (cytochrome P450 family 11 subfamily B member 2)
- AKR1C4 (aldo-keto reductase family 1 member C4)
- CYP17A1 (cytochrome P450 family 17 subfamily A member 1)
- HSD11B2 (hydroxysteroid 11-beta dehydrogenase 2)
- HSD3B2 (hydroxy-delta-5-steroid dehydrogenase, 3 beta- and steroid delta-isomerase 2)
- CYP21A2 (cytochrome P450 family 21 subfamily A member 2)
